Gene set: chromatin remodeling
Species: Homo sapiens
Database: Harmonizome dataset GO Biological Process Annotations 2015
Description: Dynamic structural changes to eukaryotic chromatin occurring throughout the cell division cycle. These changes range from the local changes necessary for transcriptional regulation to global changes necessary for chromosome segregation. (Gene Ontology, GO_0006338)
Link: http://amigo.geneontology.org/amigo/term/GO:0006338
Set type: biological process

Genes (141):
- ACTB (actin beta)
- ACTL6A (actin like 6A)
- ACTL6B (actin like 6B)
- ACTR6 (actin related protein 6)
- ACTR8 (actin related protein 8)
- ANP32E (acidic nuclear phosphoprotein 32 family member E)
- ARID1A (AT-rich interaction domain 1A)
- ARID1B (AT-rich interaction domain 1B)
- ATRX (ATRX chromatin remodeler)
- BAHD1 (bromo adjacent homology domain containing 1)
- BAZ1A (bromodomain adjacent to zinc finger domain 1A)
- BAZ1B (bromodomain adjacent to zinc finger domain 1B)
- BAZ2A (bromodomain adjacent to zinc finger domain 2A)
- BPTF (bromodomain PHD finger transcription factor)
- BRDT (bromodomain testis associated)
- CBX3 (chromobox 3)
- CDKN2A (cyclin dependent kinase inhibitor 2A)
- CECR2 (CECR2 histone acetyl-lysine reader)
- CENPA (centromere protein A)
- CENPC (centromere protein C)
- CENPH (centromere protein H)
- CENPI (centromere protein I)
- CENPK (centromere protein K)
- CENPL (centromere protein L)
- CENPM (centromere protein M)
- CENPN (centromere protein N)
- CENPO (centromere protein O)
- CENPP (centromere protein P)
- CENPQ (centromere protein Q)
- CENPT (centromere protein T)
- CENPU (centromere protein U)
- CENPV (centromere protein V)
- CENPW (centromere protein W)
- CHD1 (chromodomain helicase DNA binding protein 1)
- CHD1L (chromodomain helicase DNA binding protein 1 like)
- CHD4 (chromodomain helicase DNA binding protein 4)
- CHD5 (chromodomain helicase DNA binding protein 5)
- CHD8 (chromodomain helicase DNA binding protein 8)
- CHEK1 (checkpoint kinase 1)
- CHRAC1 (chromatin accessibility complex subunit 1)
- DAXX (death domain associated protein)
- DMAP1 (DNA methyltransferase 1 associated protein 1)
- ESR1 (estrogen receptor 1)
- FOXA1 (forkhead box A1)
- FOXP3 (forkhead box P3)
- GATAD2B (GATA zinc finger domain containing 2B)
- H2BC1 (H2B clustered histone 1)
- HDAC1 (histone deacetylase 1)
- HDAC2 (histone deacetylase 2)
- HDAC4 (histone deacetylase 4)
- HDAC5 (histone deacetylase 5)
- HELLS (helicase, lymphoid specific)
- HJURP (Holliday junction recognition protein)
- HMG20A (high mobility group 20A)
- HMG20B (high mobility group 20B)
- HMGA1 (high mobility group AT-hook 1)
- HMGA2 (high mobility group AT-hook 2)
- HMGB1 (high mobility group box 1)
- HMGB2 (high mobility group box 2)
- HMGB3 (high mobility group box 3)
- HMGB4 (high mobility group box 4)
- HMGXB4 (HMG-box containing 4)
- HNRNPC (heterogeneous nuclear ribonucleoprotein C)
- INO80 (INO80 complex ATPase subunit)
- INO80B (INO80 complex subunit B)
- INO80C (INO80 complex subunit C)
- ITGB3BP (integrin subunit beta 3 binding protein)
- KAT2A (lysine acetyltransferase 2A)
- KAT2B (lysine acetyltransferase 2B)
- KLF1 (KLF transcription factor 1)
- KMT2B (lysine methyltransferase 2B)
- KNL1 (kinetochore scaffold 1)
- MBD2 (methyl-CpG binding domain protein 2)
- MBD3 (methyl-CpG binding domain protein 3)
- MEN1 (menin 1)
- MIS18A (MIS18 kinetochore protein A)
- MIS18BP1 (MIS18 binding protein 1)
- MTA2 (metastasis associated 1 family member 2)
- MYB (MYB proto-oncogene, transcription factor)
- MYC (MYC proto-oncogene, bHLH transcription factor)
- MYSM1 (Myb like, SWIRM and MPN domains 1)
- NASP (nuclear autoantigenic sperm protein)
- NPM1 (nucleophosmin 1)
- NPM2 (nucleophosmin/nucleoplasmin 2)
- OIP5 (Opa interacting protein 5)
- PADI2 (peptidyl arginine deiminase 2)
- PADI4 (peptidyl arginine deiminase 4)
- PAX7 (paired box 7)
- PBRM1 (polybromo 1)
- PSME4 (proteasome activator subunit 4)
- RB1 (RB transcriptional corepressor 1)
- RBBP4 (RB binding protein 4, chromatin remodeling factor)
- RBBP7 (RB binding protein 7, chromatin remodeling factor)
- RERE (arginine-glutamic acid dipeptide repeats)
- RNF8 (ring finger protein 8)
- RSF1 (remodeling and spacing factor 1)
- RUVBL1 (RuvB like AAA ATPase 1)
- RUVBL2 (RuvB like AAA ATPase 2)
- SATB1 (SATB homeobox 1)
- SATB2 (SATB homeobox 2)
- SCMH1 (Scm polycomb group protein homolog 1)
- SIRT1 (sirtuin 1)
- SMARCA1 (SNF2 related chromatin remodeling ATPase 1)
- SMARCA2 (SWI/SNF related BAF chromatin remodeling complex subunit ATPase 2)
- SMARCA4 (SWI/SNF related BAF chromatin remodeling complex subunit ATPase 4)
- SMARCA5 (SNF2 related chromatin remodeling ATPase 5)
- SMARCAD1 (SNF2 related chromatin remodeling ATPase with DExD box 1)
- SMARCB1 (SWI/SNF related BAF chromatin remodeling complex subunit B1)
- SMARCC1 (SWI/SNF related BAF chromatin remodeling complex subunit C1)
- SMARCC2 (SWI/SNF related BAF chromatin remodeling complex subunit C2)
- SMARCD1 (SWI/SNF related BAF chromatin remodeling complex subunit D1)
- SMARCD2 (SWI/SNF related BAF chromatin remodeling complex subunit D2)
- SMARCD3 (SWI/SNF related BAF chromatin remodeling complex subunit D3)
- SMARCE1 (SWI/SNF related BAF chromatin remodeling complex subunit E1)
- SMYD1 (SET and MYND domain containing 1)
- SOX9 (SRY-box transcription factor 9)
- SP100 (SP100 nuclear body protein)
- SP110 (SP110 nuclear body protein)
- SP140 (SP140 nuclear body protein)
- SP140L (SP140 like nuclear body protein)
- SSRP1 (structure specific recognition protein 1)
- STRA13
- SUPT4H1 (SPT4 homolog, DSIF elongation factor subunit)
- SUPT5H (SPT5 homolog, DSIF elongation factor subunit)
- SUPT6H (SPT6 homolog, histone chaperone and transcription elongation factor)
- SUV39H2 (SUV39H2 histone lysine methyltransferase)
- SYCP3 (synaptonemal complex protein 3)
- TAF6L (TATA-box binding protein associated factor 6 like)
- TFAM (transcription factor A, mitochondrial)
- TNP1 (transition protein 1)
- TNRC18 (trinucleotide repeat containing 18)
- TOP1 (DNA topoisomerase I)
- TOP1MT (DNA topoisomerase I mitochondrial)
- TOX (thymocyte selection associated high mobility group box)
- TOX2 (TOX high mobility group box family member 2)
- TOX3 (TOX high mobility group box family member 3)
- TOX4 (TOX high mobility group box family member 4)
- TP63 (tumor protein p63)
- TTF1 (transcription termination factor 1)
- UBTF (upstream binding transcription factor)
- ZNHIT1 (zinc finger HIT-type containing 1)
